# respiratory system disease

Organism: Homo sapiens
Source: Rat Genome Database disease ontology annotations
Further genes annotated only to more specific terms: 8090
Evidence codes: EXP inferred from experiment; IAGP association of genotype and phenotype

A disease of anatomical entity that located in the respiratory system which extends from the nasal sinuses to the diaphragm.

Genes annotated directly (9):
- TNF (tumor necrosis factor): EXP from CTD PMID:22414385
- GSTP1 (glutathione S-transferase pi 1): susceptibility, IAGP PMID:19403501
- PEPD (peptidase D): EXP from CTD PMID:16470701
- EPHX1 (epoxide hydrolase 1): IAGP PMID:14593914
- DAPK1 (death associated protein kinase 1): EXP from CTD PMID:23872714
- IFNG (interferon gamma): EXP from CTD PMID:21937650
- FCGR2A (Fc gamma receptor IIa): susceptibility, IAGP PMID:16550341
- ALB (albumin): EXP from CTD PMID:8431628
- ACE (angiotensin I converting enzyme): EXP from CTD PMID:14657821

Identifier: DOID:1579
Synonyms: respiratory disease; respiratory system diseases
Parent terms: is a thoracic disease
Child terms with annotated genes: lower respiratory tract disease (7889); respiratory allergy (744); autosomal recessive cutis laxa type IC (1); asphyxia neonatorum (21); tracheal disease (73); influenza (145); actinomycosis (1); Ciliary Motility Disorders (97); Respiratory Tract Fistula (48); Respiratory Tract Granuloma (12); Respiratory Tract Neoplasms (7093); Respiration Disorders (635); Respiratory System Abnormalities (62); Respiratory Tract Infections (646); upper respiratory tract disease (604)
